Phenotype: pumping absent
Species: Caenorhabditis elegans
Database: WormBase phenotype annotations
Description: Animals completely lack any pharyngeal pumping motion.
Identifier: WBPhenotype:0001396
Parent terms: is a pharyngeal pumping rate variant

Genes whose perturbation gives this phenotype (7):
- emb-9 (Collagen alpha-1(IV) chain): (allele) WBPaper00001894
- let-2 (Collagen alpha-2(IV) chain): (allele) WBPaper00001894
- let-454: (allele) WBPaper00001474
- let-75: (allele) WB:WBVar00241714
- pat-11: (allele) WBPaper00001894
- pxl-1 (Paxillin homolog 1): (allele) WBPaper00038481; (RNAi) WBPaper00038481
- vha-8 (V-type proton ATPase subunit E): (allele) WBPaper00027625
